Gene list: KYSE150-oesophagus
Species: Homo sapiens
Database: Enrichr library Achilles fitness
Set type: genes whose shRNA knockdown changes the fitness of a cancer cell line more than in other lines
Resource: http://www.broadinstitute.org/achilles

Fitness increased (40):
- SLC30A7 (solute carrier family 30 member 7)
- CDK9 (cyclin dependent kinase 9)
- HTR1E (5-hydroxytryptamine receptor 1E)
- SULT2A1 (sulfotransferase family 2A member 1)
- EDAR (ectodysplasin A receptor)
- GTPBP3 (GTP binding protein 3, mitochondrial)
- HARS2 (histidyl-tRNA synthetase 2, mitochondrial)
- ITPKA (inositol-trisphosphate 3-kinase A)
- PSMC3 (proteasome 26S subunit, ATPase 3)
- RBMXL1 (RBMX like 1)
- POLR1C (RNA polymerase I and III subunit C)
- BCL2L1 (BCL2 like 1)
- MAP3K2 (mitogen-activated protein kinase kinase kinase 2)
- RRM2 (ribonucleotide reductase regulatory subunit M2)
- MITF (melanocyte inducing transcription factor)
- PSMB6 (proteasome 20S subunit beta 6)
- SSRP1 (structure specific recognition protein 1)
- IL17RB (interleukin 17 receptor B)
- SENP3 (SUMO specific peptidase 3)
- URI1 (URI1 prefoldin like chaperone)
- RGS4 (regulator of G protein signaling 4)
- HMGCS2 (3-hydroxy-3-methylglutaryl-CoA synthase 2)
- ATP5F1C (ATP synthase F1 subunit gamma)
- CLSTN2 (calsyntenin 2)
- IARS2 (isoleucyl-tRNA synthetase 2, mitochondrial)
- KRT19 (keratin 19)
- NINJ1 (ninjurin 1)
- UBE2F-SCLY (UBE2F-SCLY readthrough (NMD candidate))
- CDX4 (caudal type homeobox 4)
- CSE1L (chromosome segregation 1 like)
- MMP19 (matrix metallopeptidase 19)
- LSM3 (LSM3 homolog, U6 small nuclear RNA and mRNA degradation associated)
- POLE (DNA polymerase epsilon, catalytic subunit)
- EIF4G1 (eukaryotic translation initiation factor 4 gamma 1)
- CLCNKB (chloride voltage-gated channel Kb)
- RNPS1 (RNA binding protein with serine rich domain 1)
- MAPKBP1 (mitogen-activated protein kinase binding protein 1)
- TRPM1 (transient receptor potential cation channel subfamily M member 1)
- FBN2 (fibrillin 2)
- CHRNB2 (cholinergic receptor nicotinic beta 2 subunit)

Fitness decreased (53):
ADI1, AGAP7P, ATP6V1C2, ATXN7, CALN1, CBR3, CD151, COL14A1, CPN1, CXCR6, DDX19B, DLX6, DNAH5, DNAJC10, DNASE2B, DNTT, ENPP3, EYS, FIP1L1, GATM, GFOD1, GRIA2, HMOX2, KDM3A, LYZL1,
MAGED4, MAGED4B, MTCH2, MTHFD1L, MYCN, MYO18A, NUMBL, PCDHB4, PDE6B, PITPNM1, PNPLA5, PPIE, RAB17, RAB31, RPP40, SCAP, SCD, SEC22C, SERPINB5, SLC16A7, SNHG29, STRN, TAS2R45, TAS2R50, TCF3,
U2AF1L4, UBE2D2, ZNF521
